Disease: clubfoot
Species: Xenopus laevis
Database: Alliance of Genome Resources disease annotations
Description: A bone development disease where one or both are inclined inwards, axially rotated outwards, and pointing downwards with concomitant soft tissue abnormalities.
Identifier: DOID:11836
Synonyms: CCF; clubfeet; Congenital Clubfeet; Congenital Clubfoot; congenital clubfoot with or without deficiency of long bones and/or mirror-image polydactyly; congenital equinovarus
Parent terms: is a bone development disease; is a Talipes
Child terms with annotated genes: Ehlers-Danlos syndrome musculocontractural type 2 (2); distal arthrogryposis type 3 (2)
Evidence codes: IEA electronic annotation

Associated genes (8):
- cyp1a1.L (cytochrome P450 family 1 subfamily A member 1 L homeolog): implicated via orthology, IEA based on CYP1A1 (Hsa)
- cyp1a1.S (cytochrome P450 family 1 subfamily A member 1 S homeolog): implicated via orthology, IEA based on CYP1A1 (Hsa)
- eif4a3.S (eukaryotic translation initiation factor 4A3, gene 1 S homeolog): implicated via orthology, IEA based on EIF4A3 (Hsa)
- eif4a3p.L: implicated via orthology, IEA based on EIF4A3 (Hsa)
- flnb.L (filamin B L homeolog): implicated via orthology, IEA based on FLNB (Hsa)
- hoxd13.L (homeobox D13 L homeolog): implicated via orthology, IEA based on HOXD13 (Hsa)
- hoxd13.S (homeobox D13 S homeolog): implicated via orthology, IEA based on HOXD13 (Hsa)
- pitx1.L (paired like homeodomain 1 L homeolog): implicated via orthology, IEA based on PITX1 (Hsa)

Further genes annotated to more specific terms (4):
dse.L, dse.S, piezo2.L, piezo2.S
